Organism: Homo sapiens
Source: Rat Genome Database disease ontology annotations
Evidence codes: IAGP association of genotype and phenotype

Genes annotated directly (1):
- PSMB1 (proteasome 20S subunit beta 1): IAGP from ClinVar; IAGP from OMIM; IAGP from ClinVar PMID:25741868

Disease: NEURODEVELOPMENTAL DISORDER WITH MICROCEPHALY, HYPOTONIA, AND ABSENT LANGUAGE
Identifier: DOID:9002730
Synonyms: NEDMHAL
Parent terms: is a microcephaly; is a Neurodevelopmental Disorders; is a Muscle Hypotonia; is a language disorder
